Organism: Danio rerio
Source: Gene Ontology annotations
Aspect: biological process
Evidence codes: IEA electronic annotation

Genes annotated directly (1):
- angptl3 (angiopoietin like 3): involved in, IEA

GO term: negative regulation of very-low-density lipoprotein particle remodeling
Any process that decreases the rate, frequency or extent of very-low-density lipoprotein particle remodeling. Very-low-density lipoprotein particle remodeling is the acquisition, loss or modification of a protein or lipid within a very-low-density lipoprotein particle, including the hydrolysis of triglyceride by hepatic lipase or lipoprotein lipase and the subsequent loss of free fatty acid.
Identifier: GO:0010903
Synonyms: negative regulation of very-low-density lipoprotein particle remodelling; negative regulation of VLDL remodeling; negative regulation of VLDL remodelling
Parent terms: is a regulation of very-low-density lipoprotein particle remodeling; is a negative regulation of cellular component organization; is a negative regulation of multicellular organismal process
Regulates: negatively regulates very-low-density lipoprotein particle remodeling
